# multicellular organismal response to stress

Organism: Homo sapiens
Source: Gene Ontology annotations
Aspect: biological process
Evidence codes: IEA electronic annotation; IMP mutant phenotype; ISS sequence or structural similarity

Any process that results in a change in state or activity of a multicellular organism (in terms of movement, secretion, enzyme production, gene expression, etc.) as a result of a stimulus indicating the organism is under stress. The stress is usually, but not necessarily, exogenous (e.g. temperature, humidity, ionizing radiation).

Genes annotated directly (3):
- ADAM11 (ADAM metallopeptidase domain 11): involved in, ISS
- NOS1 (nitric oxide synthase 1): involved in, IMP PMID:18391107
- PTEN (phosphatase and tensin homolog): involved in, ISS

Genes annotated directly: involved in, IEA (5):
AVP, HMGCS2, LRP11, ADCYAP1R1, PNOC

Further genes annotated to more specific terms (42):
ADRB2, AKT1, ATAT1, ATP1A2, CAPN2, CRH, CRHR1, CRHR2, DEAF1, DRD4, EDNRB, GCH1, GLP1R, GRIA1, HSP90AA1, HTR1A, HTR2C, KRAS, LPAR5, MAPK8IP2, MDK, MRGPRX2, MTOR, NAPEPLD, P2RX4,
PENK, PRKCG, RELN, RET, SCN10A, SCN11A, SCN3A, SOD2, TACR1, THBS1, THBS4, TMEM45B, TNF, TSPO, UCN, UCN2, UCN3

Identifier: GO:0033555
Parent terms: is a response to stress; is a multicellular organismal process
Child terms with annotated genes: response to isolation stress (5); fear response (8); response to pain (23); general adaptation syndrome (7); response to psychosocial stress (4)
